Organism: Mus musculus
Source: miEAA, miRTarBase mature

microRNAs (1):
mmu-miR-324-3p

microRNA set: Frs2
